Organism: Mus musculus
Source: Gene Ontology annotations
Aspect: biological process
Evidence codes: IMP mutant phenotype

Genes annotated directly (5):
- Flcn (folliculin): involved in, IMP PMID:27913603
- Pin1 (peptidyl-prolyl cis/trans isomerase, NIMA-interacting 1): involved in, IMP PMID:30893596
- Slc7a10 (solute carrier family 7 (cationic amino acid transporter, y+ system), member 10): involved in, IMP PMID:33707431
- St6gal1 (beta galactoside alpha 2,6 sialyltransferase 1): acts upstream of or within, IMP PMID:28031460
- Trpv4 (transient receptor potential cation channel, subfamily V, member 4): involved in, IMP (occurs in subcutaneous adipose tissue) PMID:23021218

GO term: negative regulation of brown fat cell differentiation
Any process that stops, prevents or reduces the frequency, rate or extent of brown fat cell differentiation.
Identifier: GO:1903444
Synonyms: down regulation of brown adipocyte cell differentiation; down regulation of brown adipocyte differentiation; down regulation of brown fat cell differentiation; down-regulation of brown adipocyte cell differentiation; down-regulation of brown adipocyte differentiation; down-regulation of brown fat cell differentiation
Parent terms: is a negative regulation of fat cell differentiation; is a regulation of brown fat cell differentiation
Regulates: negatively regulates brown fat cell differentiation
